Organism: Homo sapiens
Source: Gene Ontology annotations
Aspect: biological process
Evidence codes: IEA electronic annotation; ISS sequence or structural similarity

Genes annotated directly (2):
- BEST1 (bestrophin 1): involved in, ISS; IEA
- PNOC (prepronociceptin): involved in, IEA

GO term: gamma-aminobutyric acid secretion, neurotransmission
The regulated release of gamma-aminobutyric acid by a cell, in which the gamma-aminobutyric acid acts as a neurotransmitter.
Identifier: GO:0061534
Parent terms: is a neurotransmitter secretion; is a gamma-aminobutyric acid secretion; part of synaptic transmission, GABAergic
